Organism: Mus musculus
Source: Enrichr library TargetScan microRNA 2017
Set type: predicted targets of a microRNA
Resource: http://www.targetscan.org/

Genes (456):
a Abr Acbd4 Acbd5 Adamts15 Adamts3 Adamts6 Ado Agl Agpat3 Aip Akap1 Akap10 Akap11 Alb Amot Ankrd44 Ap1ar Hap1 Aplp2 Aqp4 Arhgap28 Arhgap31 Arhgap9 Arid3b
Arid5b Arrb1 Asb7 Aspscr1 Atf7 Atoh8 Atp2b3 Atp6v1a Atp6v1g2 Atxn1 Atxn7l1 Bach1 Bckdhb Bcl2 Bcl2l11 Bcl9l Bdnf Bhlha15 Bicd2 Blcap Bltp3a Bsn Btbd7 C16ORF58 C16ORF72
C17ORF75 C18ORF63 C2ORF72 C5ORF64 Cacul1 Cadm2 CALML5 Camk2n1 Camk2n2 Camsap2 Caskin1 Casp2 Cbln2 CCDC140 Ccdc141 Ccn1 Ccnb2 Ccnd1 Ccnt2 Ccnyl1 Ccsap Cdc42bpa Cdca2 Cdh2 Cdk19
Cenpo Cep164 Cep41 Cga Chd6 Chlsn Cited2 Clstn1 Cnn3 Col12a1 Col4a1 Cpa4 Cplx2 Cpne3 Crppa Csk Csmd1 Csnk1g2 Cspg4 Ctdspl2 Cxcr1 Cyb561d1 Ddit4 Ddx17 Ddx21
Dele1 Dio2 Dlg1 Dlgap2 Dmbx1 Dmp1 Dnaaf19 Dnajc18 Dnmt1 Dph3 Dusp5 Dyrk3 Eeig2 Egln1 Egr3 Eid2 Eif4e3 Eif4ebp2 Eipr1 Elf4 Elmod1 En1 Enam Entrep2 Eogt
Epb41l1 Epb41l4b Epha8 Ephb3 Exoc4 Exoc7 Eya3 Faim2 Fam185a Fam76a Fbn1 Fbxo21 Fbxo28 Fbxo32 Fbxw11 Fhdc1 Fkbp5 Fkrp FOXL2NB Frem2 Fthl17e Fut4 Fxyd6 Fyn Fzd2
Galnt10 Gclc Gdpd1 Gfod2 Gfra1 Gfra3 Gid4 Glg1 Glra2 Glrx3 Glud1 Glul Gnai3 Gnao1 Gns Gpc6 Gpr107 Gpr153 Gpr63 Gprin1 Grap Grb2 Grik3 Grip2 Grsf1
Gsk3b Gstt1 Gucy1a1 Gypa H1f0 Hand2 Hdac7 Hdlbp Helz Hhat Hipk2 HIST2H4A HIST2H4B Hoxc6 Hpcal4 Hsd17b4 Hsf5 Htr2a Ier5 Ier5l Ifngr2 Igf2r Igsf3 Ikbkb Il10
Il31ra Ilf3 Inpp5a Iqgap3 Iqsec1 Isca1 Kcna6 Kcnh1 Kcnip2 Kctd12 Kdm4b Kdsr Kif21b Klb Klhl18 Kpna1 Kras Lima1 Limk1 Lin28b LINC00598 Lpp Lrp8 Lsm11 Lsm14b
Lyst Map1lc3b Marchf1 Marchf3 Marveld1 Mbnl1 Mboat1 Mcc Med13l Mfap3 Mief1 Mier3 Mis18bp1 Mkln1 Mlec Mmel1 Mob4 Mrap2 Mrpl30 Msi1 Msi2 Mtf1 Mturn Mtus1 Mynn
Myo5b N4bp3 Ncdn Ncmap Ndor1 Nfia Nfib Nfix Nfya Nipal1 Nipsnap1 Nkx2-1 Nkx2-9 Nkx3-2 Npc2 Nr4a3 Nrep Nrgn Nsun5 Ntn1 Ntrk2 Nutf2 Nwd1 Opn1mw Or6a2
Osbpl3 Osbpl6 Otub1 Oxt P3h1 P3h2 Palld Pag1 Pbrm1 Pcgf3 Pcsk2 Pdp2 Pdx1 Pea15a Pear1 Pex26 Phactr2 Phldb1 Pirt Pitpnm3 Plekhg5 Plekhm3 Plpp1 Plppr2 Plxdc1
Popdc2 Ppargc1a Ppil6 Ppp1cb Ppp1r12a Ppp1r9a Ppp3ca Prcd Prkab2 Prok1 Proser2 PRR23B Psmf1 Ptgdr2 Ptger2 Ptgfrn Ptms Ptpdc1 Ptpn14 Ptpn21 Ptprf Ptprt Rab11fip4 Rab17 Rab18
Rab2a Rad18 Rad51b Ralgapa2 Rasd1 Rbm12 Rbm27 Rcan2 Rcc2 REG1B Rfesd Rhcg Ric3 Rictor Rimbp2 Ripk1 Ripk2 Rnd3 Rnf41 Rnps1 Rragd Rtf1 Rtkn Sacm1l Sbk1
Scarf2 Scn4b Sdr16c5 Sec14l1 Sec14l5 Sell Sema4f Septin8 Sh3bgrl2 Sh3pxd2b Shisa2 Sike1 Slc12a5 Slc16a14 Slc17a2 Gda Slc25a25 Slc25a35 Slc26a7 Slc2a12 Slc35b4 Slc35f3 Slc5a10 Slc7a14 Slc7a1
Smurf2 Sobp Sod3 Sorbs3 Sox2 Sp100 Sparcl1 Spata18 Spen Spock1 Spock2 Spon1 Srek1ip1 Ssh1 St13 Stat5a Stk38l Strbp Stx16 Stx6 Stxbp1 Susd6 Sv2b Syngr1 Syt14
Tead1 Tex261 Tjp2 Tmem107 Tmem150c Tmem158 Tmem50b Tmie Tnrc6a Tpr Tpst2 Traf3 Trerf1 Trim37 Trim67 Trmt9b Trp53inp2 Trpc1 Tshz2 Ttc28 Ttpal Ttyh2 Ube4a Usp13 Usp46
Vcpkmt Vps13c Vps36 Vsx2 WASHC2A WASHC2C Wbp2 Wdfy1 Wdr89 Wdtc1 Wfdc3 Wnk1 Xylt1 Yaf2 Ypel2 Ywhah Zbtb41 Zbtb44 Zcchc7 Zdhhc21 Zeb1 Zfp106 Zfp148 Zfp385a Zfp507
Zfp592 Zfr Zic4 ZNF395 ZNF644 Zpld1

Gene set: mmu-miR-3080-5p
